# Lobular Neoplasia

Organism: Homo sapiens
Source: Harmonizome dataset DisGeNET Gene-Disease Associations
Set type: disease
Association: gene-disease associations curated from genetic association studies
Measurement: genetic association by data aggregation from genome-wide association and other genetic association studies

Genes (46):
POLD3, FEN1, ANXA6, PTGS2, DKK1, CSH2, CDH1, IL6, NLRP3, SLC25A3, GATAD2B, HSP90AA1, IL34, CCL2, APOE, PRLR, VEGFA, PPIG, CFH, HPRT1, IRF1, ERCC8, CYP2B6, IL4, POSTN,
CSH1, TLR7, HDAC11, CDKN2A, MT-CO2, FUCA1, MYC, MERTK, DDX5, PROM1, PCNA, SMUG1, CYP2C19, CTNNB1, SNCG, HSPA9, IL17A, MTA2, EPHX2, ESR1, KHDRBS1

Link: https://www.disgenet.org/browser/0/1/0/C0861352
